Organism: Homo sapiens
Source: Rat Genome Database disease ontology annotations
Evidence codes: EXP inferred from experiment; IAGP association of genotype and phenotype; ISS sequence or structural similarity

Genes annotated directly (1):
- GJA3 (gap junction protein alpha 3): EXP from CTD; IAGP from ClinVar; IAGP from OMIM; 30 more

Disease: cataract 14 multiple types
A cataract that has material basis in heterozygous mutation in the gene encoding gap junction protein alpha-3 (GJA3) on chromosome 13q12.
Identifier: DOID:0110253
Synonyms: CAE3; CTRCT14; GJA3-RELATED DISORDER
Parent terms: is a autosomal dominant disease; is a cataract
